protein-L-isoaspartate (D-aspartate) O-methyltransferase activity
Drosophila melanogaster, Gene Ontology annotations

Catalysis of the reaction: S-adenosyl-L-methionine + protein L-beta-aspartate = S-adenosyl-L-homocysteine + protein L-beta-aspartate methyl ester.

Identifier: GO:0004719
Parent terms: is a S-adenosylmethionine-dependent methyltransferase activity; is a protein carboxyl O-methyltransferase activity
Aspect: molecular function
Evidence codes: IBA biological aspect of ancestor; IDA direct assay; IEA electronic annotation

Genes annotated directly (1):
- Pcmt (Protein-L-isoaspartate (D-aspartate) O-methyltransferase): enables, IDA PMID:14596598; IEA; IBA
